Set: TG(20:2n6/20:5(5Z,8Z,11Z,14Z,17Z)/20:4(5Z,8Z,11Z,14Z))
Species: Homo sapiens
Database: Harmonizome dataset HMDB Metabolites of Enzymes
Link: http://www.hmdb.ca/metabolites/HMDB53604
Set type: metabolite
Association: protein-metabolite associations by manual literature curation
Measurement: association by literature curation

Genes (34):
- MOGAT3 (monoacylglycerol O-acyltransferase 3)
- P4HB (prolyl 4-hydroxylase subunit beta)
- DGAT2 (diacylglycerol O-acyltransferase 2)
- SLC27A1 (solute carrier family 27 member 1)
- CEL (carboxyl ester lipase)
- MOGAT2 (monoacylglycerol O-acyltransferase 2)
- CPT1A (carnitine palmitoyltransferase 1A)
- APOE (apolipoprotein E)
- PNPLA4 (patatin like domain 4, phospholipase and triacylglycerol lipase)
- LIPA (lipase A, lysosomal acid type)
- CPT2 (carnitine palmitoyltransferase 2)
- LPL (lipoprotein lipase)
- APOA4 (apolipoprotein A4)
- DGAT1 (diacylglycerol O-acyltransferase 1)
- LIPF (lipase F, gastric type)
- PLB1 (phospholipase B1)
- MTTP (microsomal triglyceride transfer protein)
- APOA5 (apolipoprotein A5)
- CETP (cholesteryl ester transfer protein)
- CES1 (carboxylesterase 1)
- APOB (apolipoprotein B)
- APOC3 (apolipoprotein C3)
- MOGAT1 (monoacylglycerol O-acyltransferase 1)
- PNLIPRP1 (pancreatic lipase related protein 1)
- MGLL (monoglyceride lipase)
- CD36 (CD36 molecule (CD36 blood group))
- APOA1 (apolipoprotein A1)
- PNLIP (pancreatic lipase)
- PNLIPRP2 (pancreatic lipase related protein 2 (gene/pseudogene))
- LIPG (lipase G, endothelial type)
- PNPLA3 (patatin like domain 3, 1-acylglycerol-3-phosphate O-acyltransferase)
- LIPE (lipase E, hormone sensitive type)
- CPT1B (carnitine palmitoyltransferase 1B)
- LIPC (lipase C, hepatic type)
